Organism: Homo sapiens
Source: Harmonizome dataset PFOCR Pathway Figure Associations 2024
Set type: pathway
Association: protein-pathway associations extracted from figures in published literature
Measurement: association by literature curation

Genes (10):
- HK2 (hexokinase 2)
- YTHDF1 (YTH N6-methyladenosine RNA binding protein F1)
- METTL3 (methyltransferase 3, N6-adenosine-methyltransferase complex catalytic subunit)
- FTO (FTO alpha-ketoglutarate dependent dioxygenase)
- METTL14 (methyltransferase 14, N6-adenosine-methyltransferase non-catalytic subunit)
- PDK4 (pyruvate dehydrogenase kinase 4)
- ALKBH5 (alkB homolog 5, RNA demethylase)
- BPTF (bromodomain PHD finger transcription factor)
- ENO2 (enolase 2)
- WTAP (WT1 associated protein)

Gene set: PMC10198710__F2
m6A methylases that participate in cancer glycolytic metabolic pathways (Pathway Figure Optical Character Recognition, )
Study: PMC10198710
Link: https://pfocr.wikipathways.org/figures/PMC10198710__F2.html
